# Tracheal cartilaginous sleeve

Organism: Homo sapiens
Source: Human Phenotype Ontology gene annotations

Tracheal cartilaginous sleeve (TCS) is a rare congenital airway malformation in which distinct tracheal rings are replaced by a continuous cartilaginous segment. Vertically fused C- or O-shaped cartilaginous rings can extend from the subglottis to the carina or bronchus with little to no pars membranacea posteriorly. Comment:Tracheal cartilaginous sleeve has been associated with various craniosynostosis syndromes.

Genes with this phenotype in their diseases (2):
- FGFR2 (fibroblast growth factor receptor 2): Pfeiffer syndrome (OMIM:101600, 20/20)
- FGFR1 (fibroblast growth factor receptor 1): Pfeiffer syndrome (OMIM:101600, 20/20)

Identifier: HP:0005347
Parent terms: is a Anomalous tracheal cartilage
